Organism: Schizosaccharomyces pombe
Source: PomBase single-locus phenotype annotations

Genes whose perturbation gives this phenotype (4):
- rad21 (mitotic cohesin complex non-SMC subunit Rad21): rad21-K1 (unknown, Not assayed or wild type, microscopy) PMID:12526748
- rec8 (meiotic cohesin complex kleisin subunit Rec8): rec8delta (deletion, microscopy) PMID:34851403
- pat1 (serine/threonine protein kinase Ran1/Pat1): pat1-as1(L95G) (amino_acid_mutation, Knockdown, microscopy) PMID:34851403
- mrc1 (claspin): mrc1delta (deletion, microscopy) PMID:34851403

Further genes annotated to more specific terms (5):
- sgo1 (shugoshin Sgo1)
- moa1 (meikin)
- psm3 (cohesin subunit Psm3)
- bub1 (protein kinase Bub1)
- spc7 (outer kinetochore KNL network protein, KNL-1 family member, blinkin, Spc7)

Phenotype: decreased meiotic sister chromatid cohesion at centromere
A cellular process phenotype in which cohesion between sister chromatids is decreased in centromeric regions during meiosis.
Identifier: FYPO:0005579
Synonyms: decreased meiotic sister chromatid cohesion, centromeric; decreased sister chromatid cohesion at centromere during meiosis; reduced meiotic sister chromatid cohesion at centromere
Parent terms: is a abnormal meiotic sister chromatid cohesion
Child terms with annotated genes: decreased meiotic sister chromatid cohesion at centromere during meiosis I (6)
